# MAZ (MYC associated zinc finger protein)

Organism: Homo sapiens
Source: RegNetwork

Targets (11):
MMP9, HTR1A, CSNK2A1, BPTF, CD4, MMP1, TSG101, DCC, MMP14, CLCNKA, HRAS
